Set: Hexobarbital
Species: Homo sapiens
Database: Harmonizome dataset DrugBank Drug Targets
Link: http://www.drugbank.ca/drugs/DB01355
Set type: drug
Association: protein-drug associations by manual literature curation
Measurement: association by literature curation

Genes (12):
- CHRNA4 (cholinergic receptor nicotinic alpha 4 subunit)
- CHRNA7 (cholinergic receptor nicotinic alpha 7 subunit)
- CYP2E1 (cytochrome P450 family 2 subfamily E member 1)
- GABRA1 (gamma-aminobutyric acid type A receptor subunit alpha1)
- GABRA2 (gamma-aminobutyric acid type A receptor subunit alpha2)
- GABRA3 (gamma-aminobutyric acid type A receptor subunit alpha3)
- GABRA4 (gamma-aminobutyric acid type A receptor subunit alpha4)
- GABRA5 (gamma-aminobutyric acid type A receptor subunit alpha5)
- GABRA6 (gamma-aminobutyric acid type A receptor subunit alpha6)
- GRIA2 (glutamate ionotropic receptor AMPA type subunit 2)
- GRIK2 (glutamate ionotropic receptor kainate type subunit 2)
- PTGS1 (prostaglandin-endoperoxide synthase 1)
